Organism: Nakaseomyces glabratus CBS 138
Source: Candida Genome Database phenotype annotations

Genes whose perturbation gives this phenotype (1):
- VPH2 (Vph2p): null, haploid, classical genetics PMID:30673768

Phenotype: ionic stress resistance: decreased (calcium(2+))
Parent terms: is a ionic stress resistance: decreased
